basolateral protein secretion (GO:0110010)
Homo sapiens, miEAA, GO Annotations indirect mature

microRNAs (120):
- hsa-let-7a-5p
- hsa-let-7b-5p
- hsa-let-7c-5p
- hsa-let-7d-5p
- hsa-let-7e-5p
- hsa-let-7f-5p
- hsa-let-7g-5p
- hsa-let-7i-5p
- hsa-miR-1-3p
- hsa-miR-101-3p
- hsa-miR-106b-5p
- hsa-miR-1182
- hsa-miR-122-5p
- hsa-miR-124-3p
- hsa-miR-129-5p
- hsa-miR-1304-3p
- hsa-miR-1343-5p
- hsa-miR-143-5p
- hsa-miR-144-3p
- hsa-miR-145-5p
- hsa-miR-155-5p
- hsa-miR-17-5p
- hsa-miR-186-5p
- hsa-miR-18a-3p
- hsa-miR-194-3p
- hsa-miR-204-5p
- hsa-miR-20a-5p
- hsa-miR-20b-5p
- hsa-miR-222-3p
- hsa-miR-2681-3p
- hsa-miR-2681-5p
- hsa-miR-27a-3p
- hsa-miR-27b-3p
- hsa-miR-3133
- hsa-miR-3135b
- hsa-miR-3150a-3p
- hsa-miR-3153
- hsa-miR-3175
- hsa-miR-3194-5p
- hsa-miR-3652
- hsa-miR-3672
- hsa-miR-3675-5p
- hsa-miR-3689d
- hsa-miR-379-3p
- hsa-miR-3927-5p
- hsa-miR-3945
- hsa-miR-411-3p
- hsa-miR-421
- hsa-miR-4276
- hsa-miR-4278
- hsa-miR-4283
- hsa-miR-4300
- hsa-miR-4310
- hsa-miR-4423-5p
- hsa-miR-4430
- hsa-miR-4458
- hsa-miR-4487
- hsa-miR-4500
- hsa-miR-4524a-3p
- hsa-miR-4524b-3p
- hsa-miR-455-3p
- hsa-miR-4668-5p
- hsa-miR-4709-5p
- hsa-miR-4716-3p
- hsa-miR-4740-3p
- hsa-miR-4744
- hsa-miR-4781-3p
- hsa-miR-4796-3p
- hsa-miR-484
- hsa-miR-486-3p
- hsa-miR-491-5p
- hsa-miR-504-3p
- hsa-miR-513a-5p
- hsa-miR-519d-3p
- hsa-miR-545-5p
- hsa-miR-5591-5p
- hsa-miR-5681a
- hsa-miR-5693
- hsa-miR-5698
- hsa-miR-576-3p
- hsa-miR-582-5p
- hsa-miR-6084
- hsa-miR-6085
- hsa-miR-6124
- hsa-miR-622
- hsa-miR-6499-3p
- hsa-miR-6501-5p
- hsa-miR-652-3p
- hsa-miR-6726-5p
- hsa-miR-6732-5p
- hsa-miR-6733-5p
- hsa-miR-6739-5p
- hsa-miR-6752-5p
- hsa-miR-6763-5p
- hsa-miR-6783-5p
- hsa-miR-6786-5p
- hsa-miR-6794-5p
- hsa-miR-6805-5p
- hsa-miR-6813-5p
- hsa-miR-6825-5p
- hsa-miR-6827-5p
- hsa-miR-6842-5p
- hsa-miR-6849-3p
- hsa-miR-6851-5p
- hsa-miR-6858-3p
- hsa-miR-6864-3p
- hsa-miR-7110-5p
- hsa-miR-7151-5p
- hsa-miR-7157-5p
- hsa-miR-744-3p
- hsa-miR-769-3p
- hsa-miR-7847-3p
- hsa-miR-8055
- hsa-miR-920
- hsa-miR-92a-2-5p
- hsa-miR-92b-3p
- hsa-miR-93-5p
- hsa-miR-939-5p
- hsa-miR-96-3p
- hsa-miR-98-5p
